Organism: Rattus norvegicus
Source: miEAA, GO Annotations indirect mature

microRNAs (4):
rno-miR-34a-3p, rno-miR-34a-5p, rno-miR-494-3p, rno-miR-99a-5p

microRNA set: negative regulation of cell proliferation involved in heart valve morphogenesis (GO:0003252)
